Set: irgm
Species: Homo sapiens
Database: Harmonizome dataset GeneRIF Biological Term Annotations
Set type: biological term
Association: gene-biological term associations from literature-supported statements describing functions of genes
Measurement: association by literature curation

Genes (9):
- TNFRSF6B (TNF receptor superfamily member 6b)
- IL23R (interleukin 23 receptor)
- IRGM (immunity related GTPase M)
- TLR4 (toll like receptor 4)
- PSMG1 (proteasome assembly chaperone 1)
- ITLN1 (intelectin 1)
- ATG16L1 (autophagy related 16 like 1)
- NCF4 (neutrophil cytosolic factor 4)
- NKX2-3 (NK2 homeobox 3)
